Gene list: PC(18:1(9Z)/18:2(9Z,12Z))
Species: Homo sapiens
Database: Harmonizome dataset HMDB Metabolites of Enzymes
Link: http://www.hmdb.ca/metabolites/HMDB08105
Set type: metabolite
Association: protein-metabolite associations by manual literature curation
Measurement: association by literature curation

Genes (77):
- ABCB4 (ATP binding cassette subfamily B member 4)
- APOA5 (apolipoprotein A5)
- ARFGAP1 (ARF GTPase activating protein 1)
- ATP10A (ATPase phospholipid transporting 10A (putative))
- ATP10B (ATPase phospholipid transporting 10B (putative))
- ATP10D (ATPase phospholipid transporting 10D (putative))
- ATP11A (ATPase phospholipid transporting 11A)
- ATP11B (ATPase phospholipid transporting 11B (putative))
- ATP11C (ATPase phospholipid transporting 11C (ATP11C blood group))
- ATP8A1 (ATPase phospholipid transporting 8A1)
- ATP8A2 (ATPase phospholipid transporting 8A2)
- ATP8B1 (ATPase phospholipid transporting 8B1)
- ATP8B2 (ATPase phospholipid transporting 8B2)
- ATP8B3 (ATPase phospholipid transporting 8B3)
- ATP8B4 (ATPase phospholipid transporting 8B4 (putative))
- ATP9A (ATPase phospholipid transporting 9A)
- BDH1 (3-hydroxybutyrate dehydrogenase 1)
- CEPT1 (choline/ethanolamine phosphotransferase 1)
- CHKA (choline kinase alpha)
- CHPT1 (choline phosphotransferase 1)
- CLC (Charcot-Leyden crystal galectin)
- LCAT (lecithin-cholesterol acyltransferase)
- LPCAT1 (lysophosphatidylcholine acyltransferase 1)
- LPCAT2 (lysophosphatidylcholine acyltransferase 2)
- LPCAT3 (lysophosphatidylcholine acyltransferase 3)
- LRAT (lecithin retinol acyltransferase)
- LYPLA1 (lysophospholipase 1)
- LYPLA2 (lysophospholipase 2)
- MOGAT2 (monoacylglycerol O-acyltransferase 2)
- PCTP (phosphatidylcholine transfer protein)
- PCYT1A (phosphate cytidylyltransferase 1A, choline)
- PCYT1B (phosphate cytidylyltransferase 1B, choline)
- PEBP1 (phosphatidylethanolamine binding protein 1)
- PEBP4 (phosphatidylethanolamine binding protein 4)
- PEMT (phosphatidylethanolamine N-methyltransferase)
- PITPNA (phosphatidylinositol transfer protein alpha)
- PITPNB (phosphatidylinositol transfer protein beta)
- PITPNM1 (phosphatidylinositol transfer protein membrane associated 1)
- PITPNM2 (phosphatidylinositol transfer protein membrane associated 2)
- PITPNM3 (PITPNM family member 3)
- PLA2G10 (phospholipase A2 group X)
- PLA2G12A (phospholipase A2 group XIIA)
- PLA2G12B (phospholipase A2 group XIIB)
- PLA2G15 (phospholipase A2 group XV)
- PLA2G1B (phospholipase A2 group IB)
- PLA2G2A (phospholipase A2 group IIA)
- PLA2G2C (phospholipase A2 group IIC)
- PLA2G2D (phospholipase A2 group IID)
- PLA2G2E (phospholipase A2 group IIE)
- PLA2G2F (phospholipase A2 group IIF)
- PLA2G3 (phospholipase A2 group III)
- PLA2G4A (phospholipase A2 group IVA)
- PLA2G4B (phospholipase A2 group IVB)
- PLA2G4C (phospholipase A2 group IVC)
- PLA2G4D (phospholipase A2 group IVD)
- PLA2G4E (phospholipase A2 group IVE)
- PLA2G4F (phospholipase A2 group IVF)
- PLA2G5 (phospholipase A2 group V)
- PLA2G6 (phospholipase A2 group VI)
- PLB1 (phospholipase B1)
- PLCD3 (phospholipase C delta 3)
- PLD1 (phospholipase D1)
- PLD2 (phospholipase D2)
- PLD3 (phospholipase D family member 3)
- PLD4 (phospholipase D family member 4)
- PLD6 (phospholipase D family member 6)
- PLSCR1 (phospholipid scramblase 1)
- PLSCR2 (phospholipid scramblase 2)
- PLSCR3 (phospholipid scramblase 3)
- PLSCR4 (phospholipid scramblase 4)
- PLSCR5 (phospholipid scramblase family member 5)
- PLTP (phospholipid transfer protein)
- PNPLA6 (patatin like domain 6, lysophospholipase)
- PTDSS1 (phosphatidylserine synthase 1)
- SCGB1A1 (secretoglobin family 1A member 1)
- SGMS1 (sphingomyelin synthase 1)
- SGMS2 (sphingomyelin synthase 2)
